Organism: Homo sapiens
Source: Harmonizome dataset DisGeNET Gene-Disease Associations
Set type: disease
Association: gene-disease associations curated from genetic association studies
Measurement: genetic association by data aggregation from genome-wide association and other genetic association studies

Genes (11):
BGLAP, PPARG, LOC102724197, LEP, GGTLC3, GGT1, PTH, CTNNB1, GGTLC1, DMD, BEST1

Set: Secondary Osteoporosis
Link: https://www.disgenet.org/browser/0/1/0/C3839589
